Disease: brachydactyly type A1C
Species: Mus musculus
Database: Rat Genome Database disease ontology annotations
Description: A brachydactyly type A1 has material basis in homozygous or heterozygous mutation in the GDF5 gene on chromosome 20q11.
Identifier: DOID:0110977
Synonyms: BDA1C; brachydactyly type A1, C
Parent terms: is a brachydactyly type A1; is a genetic disease
Evidence codes: IAGP association of genotype and phenotype; ISO sequence orthology

Genes annotated directly (1):
- Gdf5 (growth differentiation factor 5): IAGP from MouseDO; ISO from OMIM; ISO from ClinVar PMID:12121354
